Organism: Canis lupus familiaris
Source: Gene Ontology annotations
Aspect: cellular component
Evidence codes: IBA biological aspect of ancestor

Genes annotated directly (1):
- CDK19 (cyclin dependent kinase 19): part of, IBA

GO term: CKM complex
Cyclin-dependent kinase complex which reversibly associates with the Mediator complex. In Saccharomyces cerevisiae it consists of SSN2, SSN3, SSN8 and SRB8.
Identifier: GO:1990508
Synonyms: CDK8 kinase module; SRB8-SRB11 complex; SRB8/9/10/11 complex
Parent terms: is a nuclear cyclin-dependent protein kinase holoenzyme complex
